EN2
Homo sapiens, miEAA, NPInter mature

microRNAs (57):
hsa-miR-216a-3p hsa-miR-548x-3p hsa-miR-497-3p hsa-miR-331-3p hsa-miR-298 hsa-miR-15a-3p hsa-miR-548d-3p hsa-miR-216b-5p hsa-miR-15b-3p hsa-miR-370-3p hsa-miR-3173-3p hsa-miR-3166 hsa-miR-920 hsa-miR-4307 hsa-miR-549a-3p hsa-miR-424-3p hsa-miR-30b-3p hsa-miR-4300 hsa-miR-4272 hsa-miR-30c-1-3p hsa-miR-195-3p hsa-miR-922 hsa-miR-4275 hsa-miR-1252-5p hsa-miR-3185
hsa-miR-3139 hsa-miR-4273 hsa-miR-4271 hsa-miR-891b hsa-miR-520h hsa-miR-30d-3p hsa-miR-744-3p hsa-miR-135a-3p hsa-miR-30e-3p hsa-miR-1284 hsa-miR-3148 hsa-miR-658 hsa-miR-6838-5p hsa-miR-3140-3p hsa-miR-605-5p hsa-miR-516a-3p hsa-miR-2117 hsa-miR-30a-3p hsa-miR-376a-3p hsa-miR-33a-3p hsa-miR-4313 hsa-miR-374a-3p hsa-miR-520g-3p hsa-miR-765 hsa-miR-27b-3p
hsa-miR-376b-3p hsa-miR-16-1-3p hsa-miR-516b-3p hsa-miR-3163 hsa-miR-28-3p hsa-miR-708-3p hsa-miR-1253
